Disease: developmental and epileptic encephalopathy 112
Species: Homo sapiens
Database: Alliance of Genome Resources disease annotations
Description: A developmental and epileptic encephalopathy that is characterized by a wide range of seizure types, including focal and generalized seizures and that has material basis in heterozygous mutation in the KCNH5 gene on chromosome 14q23.
Identifier: DOID:0051084
Synonyms: DEE112; KCNH5-related disorder
Parent terms: is a autosomal dominant disease; is a developmental and epileptic encephalopathy
Evidence codes: IAGP association of genotype and phenotype

Associated genes (1):
- KCNH5 (potassium voltage-gated channel subfamily H member 5): implicated, IAGP
